Neonatal encephalomyopathy-cardiomyopathy-respiratory distress syndrome
Homo sapiens, Orphanet rare diseases and associated genes

A rare mitochondrial disease characterized by neonatal onset of severe cardiac and/or neurologic signs and symptoms mostly associated with a fatal outcome in the neonatal period or in infancy, although a milder phenotype with later onset and slowly progressive neurologic deterioration has also been reported. Clinical manifestations are variable and include respiratory insufficiency, hypotonia, cardiomyopathy, and seizures. Serum lactate is elevated in most cases. Brain imaging may show cerebellar atrophy or hypoplasia.

Identifier: ORPHA:457185
Parent terms: is a Mitochondrial disease with hypertrophic cardiomyopathy; is a Coenzyme Q10 deficiency

Associated genes (1):
- COQ4 (coenzyme Q4): disease-causing germline mutation(s) (loss of function), PMID:25658047 PMID:26185144
